Organism: Rattus norvegicus
Source: Gene Ontology annotations
Aspect: biological process
Evidence codes: IEA electronic annotation; ISO sequence orthology; ISS sequence or structural similarity

Genes annotated directly (3):
- Slc15a4 (solute carrier family 15 member 4): involved in, ISS; ISO
- Slc46a2 (solute carrier family 46, member 2): involved in, IEA; ISO
- Tlr4 (toll-like receptor 4): acts upstream of or within, ISO

GO term: positive regulation of nucleotide-binding oligomerization domain containing 1 signaling pathway
Any process that activates or increases the frequency, rate, or extent of the nucleotide-binding oligomerization domain containing 1 (NOD1) pathway.
Identifier: GO:0070430
Synonyms: positive regulation of NOD1 signaling pathway; positive regulation of nucleotide-binding oligomerization domain containing 1 signalling pathway
Parent terms: is a positive regulation of nucleotide-binding domain, leucine rich repeat containing receptor signaling pathway; is a regulation of nucleotide-binding oligomerization domain containing 1 signaling pathway
Regulates: positively regulates nucleotide-binding oligomerization domain containing 1 signaling pathway
